# Naive CD4 T cell, Spleen

Organism: Homo sapiens
Source: CellMarker 2.0
Tissue: Spleen
Condition: normal

Marker genes (9):
- CCR7 (C-C motif chemokine receptor 7): experiment (PMID 32351704)
- LEF1 (lymphoid enhancer binding factor 1): experiment (PMID 32351704)
- MAL (mal, T cell differentiation protein (MAL blood group)): experiment (PMID 32351704)
- MYC (MYC proto-oncogene, bHLH transcription factor): experiment (PMID 32351704)
- NOSIP (nitric oxide synthase interacting protein): experiment (PMID 32351704)
- SELL (selectin L): experiment (PMID 32351704)
- SOCS3 (suppressor of cytokine signaling 3): experiment (PMID 32351704)
- TCF7 (transcription factor 7): experiment (PMID 32351704)
- TSHZ2 (teashirt zinc finger homeobox 2): experiment (PMID 32351704)

Papers: Single-cell RNA sequencing reveals the heterogeneity of liver-resident immune cells in human. Cell discovery 2020 (PMID 32351704)
